# siRNA-mediated gene silencing by mRNA destabilization

Organism: Mus musculus
Source: Gene Ontology annotations
Aspect: biological process
Evidence codes: IEA electronic annotation; ISO sequence orthology

An siRNA-mediated post-transcriptional gene silencing pathway in which small interfering RNAs (siRNAs) direct the cleavage of target mRNAs. Once incorporated into a RNA-induced silencing complex (RISC), an siRNA will typically direct cleavage by base pairing with perfect or near-perfect complementarity to the target mRNA.

Genes annotated directly (1):
- Ago2 (argonaute RISC catalytic subunit 2): involved in, IEA; ISO

Identifier: GO:0090625
Synonyms: mRNA cleavage involved in gene silencing by siRNA; mRNA destabilization-mediated gene silencing by siRNA
Parent terms: is a mRNA destabilization; is a siRNA-mediated post-transcriptional gene silencing
